Organism: Homo sapiens
Source: Enrichr library DisGeNET
Set type: genes associated with a disease
Resource: https://www.disgenet.org

Genes (32):
ALPL, B3GLCT, BMPR1B, CANT1, COL1A1, COL1A2, COL2A1, COMP, DDR2, DYNC2H1, DYNC2I1, DYNC2I2, FGFR3, GDF5, GPC6, HSPG2, IFT80, IHH, INPPL1, LBR, MATN3, NXN, P3H1, PPIB, PRKAR1A,
ROR2, SHOX, SLC26A2, SLC35D1, SOX9, WDR35, XYLT1

Gene set: Disproportionate short-limb short stature
